Regulator (lncRNA or gene): EIF3J-DT (EIF3J divergent transcript)
Species: Homo sapiens
Database: LncTarD

Positively regulated targets (2):
- AKT1 (AKT serine/threonine kinase 1): Esophageal cancer, ceRNA(miR-373-3p), cell invasion(+); PMID 32811869
- CTNND2 (catenin delta 2): Hepatocellular carcinoma, ceRNA(miR-122e5p), cell proliferation(+);cell migration(+);cell invasion(+); PMID 31421822
